Organism: Homo sapiens
Source: ChEA3 tissue library, lymphatic
Content: genes co-expressed with the factor in samples of this tissue

Co-expressed genes (300):
DEK, CEP78, TOX, SPN, RASSF5, ABHD13, LCK, SACM1L, USP1, PPP2CA, STK26, TRBC1, GMCL1, N4BP2, CELF2, TMEM229B, TDP1, HNRNPC, STK17B, HCFC1, BUD13, SLA, CENPK, PAK2, M6PR,
NCBP1, TMIGD2, PTPN4, HNRNPK, LCP2, YWHAZ, BMAL1, ALG6, GIT2, ABRACL, SLC25A40, ARHGEF6, MAP3K7, DPF2, PTPN7, SMAP1, CFL1, AC013264.1, PARP11, CD164, GPR68, MAPKAPK3, BIN2, RAC2, TGDS,
RPA2, HENMT1, LCP1, ZCCHC4, YTHDF2, FBXO5, LDAH, PRPF38A, PRKCQ, PLCH1, TSEN15, NMI, PPP2R5D, CNOT9, MMS22L, PTPN22, STAU2, RAE1, ITGA4, CRACR2A, USP38, RORC, STMP1, CNOT7, PTPRCAP,
C5orf58, ZSCAN25, RBBP4, DCAF11, IL4I1, SLF1, ACTB, TES, ZNF764, UBB, SFR1, RAP1GDS1, HPS3, CCDC97, TAF1B, TESPA1, UBE2D3, SAMD9, HACD4, CNOT8, PRMT6, MAPRE2, RUNX2, RAP1B, G3BP1,
KLHL28, MICU2, CKLF-CMTM1, RNF34, ATXN10, FAM217B, UCP2, SMARCAL1, IKZF2, VTI1A, RAPGEF6, PRIM1, RPA1, SNRNP40, RBL1, OSTF1, MAP10, RCHY1, ATAD2B, ETNK1, CASP2, ANP32E, MTBP, IL2RG, TNFRSF18,
KRT85, PRORP, DOCK2, TSPYL4, SP4, DCAF7, MIS18BP1, GNA15, CD247, MTF2, FSD1, EIPR1, DCLRE1A, TASP1, PPHLN1, COMMD8, CD96, AQP3, CD300C, EMBP1, BUB3, AP1M1, ACTR3, NCAPG2, TP53RK,
PDS5B, KRT86, IST1, HK1, FAM185BP, STAT1, IL27RA, NLRC3, FYTTD1, TIAM1, RAB37, YWHAQ, CCNDBP1, MAPRE1, UBQLN2, TBC1D31, LTB, TRAPPC11, ARL14EP, ACSBG1, COX10, TOR1A, EXOSC3P1, C1GALT1, SAXO6,
NUP50, PRAM1, DBF4, SIGLEC7, TINF2, HDHD2, SLC35D1, ARHGAP15, PIGS, PTGDR, TOMM20P2, TADA1, SKAP1, STN1, UBAC2, ATP23, ERAP1, MED30, CDC42, TRDC, KAT7, IDNK, FAM120B, TNFSF11, KIT,
RP11-424C20.2, PPP1CA, FRG1BP, DENR, OSM, PHIP, ARHGDIB, KRT81, AC243687.1, TEX30, THOC2, ABT1, TOX4, SELPLG, RASA2, TRIM59, SRSF10, KIF22, METAP1, MFNG, TXK, CRLF3, UBXN2B, TTF2, INPP5B,
RP11-420H19.3, DTL, CENPL, CEP85L, ZBTB2, SEPTIN1, HMGN2, AAGAB, MRPL48, NUSAP1, KLRB1, SAMTOR, TRAF3IP3, IL16, FGD3, POLE3, SGO2, SNRPEP2, RHNO1, WWP2, ASF1B, NHERF1, HNRNPF, TAPBP, ZNF654,
VTA1, RAB8B, MYD88, PIK3CD, VRK1, TNFAIP8, TOX2, RABIF, HELZ, GINS2, ATF7IP2, LAIR1, UBIAD1, KATNA1, YEATS4, PTGER2, ATP5F1EP2, B3GALT5, ARL6IP6, TRAFD1, POLR2G, SCYL3, NCOA2, ZNF526, POGLUT2,
HIF1AN, B3GALT4, KRT83, WDR76, TRGC1, PSME2P2, ACTBP14, UTP18, FIBP, PPCDC, ZNF16, SNRNP27, SSBP2, RP11-217O12.1, CCNB2, POTEKP, ARL6IP5, LPXN, PYURF, TPP2, ARHGAP9, CCNE2, NPRL2, TEC, XRCC4

Transcription factor: DR1 (down-regulator of transcription 1)
